Organism: Mus musculus (genes given as human orthologs)
Source: Harmonizome dataset MPO Gene-Phenotype Associations
Set type: phenotype
Association: gene-phenotype associations from phenotyping studies of knockout mice
Measurement: association by various assays depending on phenotype

Genes (15):
AMBP, ATP6V0C, CDC20, CDK1, CTTN, DDX20, DPPA3, HSF1, KMT5A, PADI6, RACGAP1, RGS14, SCARB1, SKIL, TYR

Gene set: failure of zygotic cell division
inability of a fertilized oocyte to initiate or complete early cell divisions (Mammalian Phenotype Ontology, MP_0003406)
Link: http://www.informatics.jax.org/searches/Phat.cgi?id=MP:0003406
